Organism: Schizosaccharomyces pombe
Source: Gene Ontology annotations
Aspect: biological process
Evidence codes: ISO sequence orthology; ISS sequence or structural similarity

Genes annotated directly (8):
- dre2 (anamorsin family protein): involved in, ISO PMID:26099175
- grx5 (monothiol glutaredoxin Grx5): involved in, ISS PMID:25347204
- iba57 (iron-sulfur cluster biogenesis IBA57-like protein): involved in, ISS PMID:25347204
- isa1 (Fe-sulfur protein Isa1): involved in, ISS PMID:25347204
- isa2 (Fe-sulfur protein Isa2): involved in, ISS PMID:25347204
- nbp35: involved in, ISO PMID:26099175
- tah18 (NADPH-dependent diflavin oxidoreductase Tah18): involved in, ISO PMID:26099175
- uvi31 (cysteine-rich palmitoylated domain-containing protein): involved in, ISO

GO term: [4Fe-4S] cluster assembly
The incorporation of four iron atoms and four sulfur atoms into an iron-sulfur cluster.
Identifier: GO:0044572
Synonyms: 4Fe-4S cluster assembly
Parent terms: is a iron-sulfur cluster assembly
